Organism: Homo sapiens
Source: Enrichr library COVID-19 Related Gene Sets 2021
Set type: gene sets from coronavirus studies: infection signatures, host interactors and screen hits
Resource: https://maayanlab.cloud/covid19/

Genes (434):
CFAP126, GBGT1, MARVELD1, CXCL12, SUOX, PPP2R1A, FXYD1, REM1, UNC45A, PNKP, MYL4, KAT14, PROK2, BOK, LCN2, ADAMTS2, TYRO3, HADH, CRYAB, EPS8L2, TCAP, TCN2, IMPDH1, REEP1, FGF1,
STMN4, FAM110D, MYBPC3, TMEM254, KRT80, SCN1B, UCP2, CCDC92, SDC1, HSPB6, ACADS, H2AJ, RAMP2, LGI3, TMEM250, SCGB3A1, CKMT2, GPRC5A, FCMR, KRT19, MGAT4B, TMEM161A, TMEM63B, VWA1, FBXO36,
ARHGEF16, CAVIN3, COX6A2, CD82, NKAIN4, IRF2BP1, ATP9A, ESAM, TAGLN, NPC2, NRTN, PGS1, AP1M1, CRTAP, POMGNT1, KRT18, CPT1B, JUND, MYBPHL, MMP15, PLEKHG5, EVI5L, FAM234A, DDAH2, SEMA6B,
TSPAN1, POLR2F, DNAJC1, PRKCSH, SLC2A4, PCSK7, IRX1, HIGD2A, FBXO44, UBE2M, KRTCAP2, PALM, CLDN3, CNN1, PRDX6, SERPINF1, SLN, MFAP2, NSMCE2, CLDN23, PADI4, PCBP4, AQP5, CPNE2, PODXL2,
ADPRHL1, MORN1, COL18A1, PRKCZ, HEBP2, BTD, FADS3, ETFB, ALDOC, MYH6, YIPF3, LRP3, GPRC5B, CYB561, KRT7, HSPB2, SLC16A3, TEDC1, TSPAN9, PLLP, COL13A1, CA4, ELOVL1, CCDC184, PDK2,
ACAA2, POLR2I, LAMB3, DCTN1, PIK3R2, LTC4S, PEPD, DHRS7C, NTRK2, TACSTD2, CEBPA, PTOV1, PHGDH, TNNI1, KCNK3, SLC51B, MTCL1, SLCO3A1, ACTC1, MB, FABP3, LRRC3, CRIP2, TMC4, MFNG,
HSPB7, FXYD6, SLC35E4, POLDIP2, C1QTNF4, TSEN34, HR, NUDT8, TSPAN18, FUT1, RFNG, JAG2, TMEM120A, SPON2, ITGAD, WASHC1, NOXO1, UBXN6, LIN37, PBXIP1, RAB3D, CIMAP1B, PYGO1, TIE1, LSR,
TNNI3, TMEM179, TBL3, BMP6, NMRK2, PTMS, CYB5R3, DES, ECH1, TINAGL1, ZDHHC1, SCTR, LRRC61, FOXO6, EEFSEC, RNF5, S1PR4, LMNA, AQP3, FAH, NPW, TMPRSS9, MYH8, IRF6, SPNS1,
PPP1R35, ANGPTL4, VWF, CHST12, NT5DC2, PGLYRP1, HSPB1, TAC4, DAD1, MUSTN1, ELOF1, SCNN1B, GSTA4, BAD, CLDN11, PYURF, UXS1, TRNP1, POR, TMEM59L, SUSD2, CRISPLD2, FAM89B, DECR1, KRT8,
SMIM1, HPS6, RASL12, NBL1, CRLF1, KLHDC7A, ABHD8, SEMA3G, TNNT2, SPSB3, SFTPB, LBHD2, S100A6, TEAD3, HHATL, PORCN, PACRG, TMEM139, GJA4, IFT172, STARD10, IGFBP3, WFDC1, HMGCS2, MFGE8,
TOMM40, UQCC5, LRP10, ALDH2, HSD17B8, TPCN1, SFTPC, THBS3, PSENEN, COQ8A, ANKRD65, TMEM259, USHBP1, SLC60A1, HID1, TMEM102, RAPSN, NPDC1, SH3BP5L, TMEM109, BPIFA1, GRIK1, ERF, LYNX1, ATP1A1,
PLEKHO1, CLEC11A, ENDOV, OGFOD2, C1QTNF9, SERINC2, APLNR, HGS, GALK1, PRICKLE3, NPEPL1, ACADVL, RHOD, LAMB2, MAP1LC3A, RHBDD2, C1QTNF1, NDRG2, MACROD1, ADA, TPPP3, MLF2, MESP1, HADHA, KCNQ1,
EPHB4, MMP19, TMEM38A, CYC1, SERPINE2, RPS6KA4, SPRYD3, DAPK3, SYNDIG1, CTXN1, CKM, SCARB1, MYH14, VAMP5, GLRX5, PHC2, ITGB5, IL11RA, TXNRD3, PGAP3, LMF2, HDAC11, RANBP3, TRIP6, CCDC85B,
MYL9, SCG5, MTLN, TGFB1I1, UCP3, COL4A2, ACVRL1, PARVB, EVA1B, ACTA2, USP20, VTN, EFNB1, OVOL3, TIMM13, CASQ2, EEF1A2, CFAP73, MYLK3, TNFRSF12A, SLC29A1, SHISA4, KIF1C, CSRP3, ADM2,
KLHDC3, PLOD3, ETV5, ENTREP1, GSN, CD248, AK1, SLC16A11, HDAC5, ANXA6, HM13, EGFL6, ANK1, CLDN7, SLC19A1, PINK1, ST14, ZMYND10, AUP1, IGFBP6, TMEM190, ITGA10, SNTA1, CCDC102A, RARRES2,
SLC25A4, RASL10A, SH3BP4, DMTN, EMID1, MAL, DDR1, SLC22A17, DDX54, MXRA7, FCGBP, SLC52A2, SLC39A7, KIAA2013, PFKM, NKD2, GUK1, GPX3, RHOF, UNC5B, S100A16, TESK1, CAV3, OAZ1, MISP3,
ITGB4, P3H2, P4HTM, PPP1R12C, SCGB1C1, PLP2, HS6ST1, ATF5, MANBAL, AKT1S1, THRA, NHERF2, HCFC1R1, ACSM5, R3HDM4, MYLK2, SYNE4, ANXA8, RNASEK, APOE, SPINT2, TPRG1L, TNNI2, GAS6, TNNC1,
AGER, GPD1, OCEL1, FBXW8, CRACR2B, SELENOW, GAS2L1, ASIC3, SLC7A4

Gene set: Top 500 down genes for SARS-CoV-2 infection in Mesocricetus auratus hamster lung Day 3 from GSE162208
Study: GSE162208
